ABplpaapap
Caenorhabditis elegans, Alliance of Genome Resources curated wild-type expression

embryonic cell

Identifier: WBbt:0006556
Parent terms: is a embryonic cell

Genes expressed here (3):
- egl-18 (Putative transcription factor egl-18): (Nematoda Life Stage, in situ reporter) PMID:11532911
- elt-6 (Transcription factor elt-6): (Nematoda Life Stage, in situ reporter) PMID:11532911
- ten-1 (EGF-like domain-containing protein;Teneurin-1;Tox-GHH domain-containing protein): (Nematoda Life Stage, in situ reporter) PMID:15936327
